# DESOXYCORTICOSTERONE PIVALATE

Organism: Homo sapiens
Source: DSigDB
Evidence: PubChem bioassay activity

Targets (2):
- NR3C1 (nuclear receptor subfamily 3 group C member 1): Potency 3.0107 uM
- AR (androgen receptor): Potency 0.1345 uM; Ratio Potency (uM) 0.162927 uM; Potency 2.6603 uM
